# ALOSETRON HYDROCHLORIDE

Organism: Homo sapiens
Source: DSigDB
Evidence: approved drug, PubChem bioassay activity

Targets (7):
- ARNT (aryl hydrocarbon receptor nuclear translocator)
- CASP6 (caspase 6): AC50_uM 11.51 uM
- HTR3A (5-hydroxytryptamine receptor 3A)
- SENP8 (SUMO peptidase family member, NEDD8 specific): IC50 7.1 uM; IC50 18.2 uM
- SLC5A7 (solute carrier family 5 member 7): IC50 1.69942 uM; IC50 1.82563 uM
- TACC3 (transforming acidic coiled-coil containing protein 3)
- USP1 (ubiquitin specific peptidase 1): Potency 35.4813 uM
